Organism: Rattus norvegicus
Source: Rat Genome Database disease ontology annotations
Evidence codes: ISO sequence orthology

Genes annotated directly (1):
- Foxe3 (forkhead box E3): ISO from CTD; ISO from OMIM

Disease: cataract 34 multiple types
A cataract that has material basis in variation in the region 1p34.3-p32.2.
Identifier: DOID:0110230
Synonyms: autosomal recessive congenital cataract 3; cataract 34 multiple types with or without microcornea; CATC3; CTRCT34
Parent terms: is a cataract
